# SRGN

Organism: Homo sapiens
Source: miEAA, NPInter precursor

microRNAs (3):
- hsa-mir-181c
- hsa-mir-181d
- hsa-mir-6807
